# pneumonia

Organism: Mus musculus
Source: Alliance of Genome Resources disease annotations
Evidence codes: IEA electronic annotation

A lung disease that involves lung parenchyma or alveolar inflammation and abnormal alveolar filling with fluid (consolidation and exudation). It results from a variety of causes including infection with bacteria, viruses, fungi or parasites, and chemical or physical injury to the lungs. It is accompanied by fever, chills, cough, and difficulty in breathing.

Associated genes (74):
- Abo (ABO, alpha 1-3-N-acetylgalactosaminyltransferase and alpha 1-3-galactosyltransferase): implicated via orthology, IEA based on ABO (Hsa)
- Ace (angiotensin I converting enzyme): implicated via orthology, IEA based on ACE (Hsa)
- Adrb2 (adrenergic receptor, beta 2): implicated via orthology, IEA based on Adrb2 (Rno)
- AI182371 (expressed sequence AI182371): implicated via orthology, IEA based on C5 (Hsa)
- Alb (albumin): marker via orthology, IEA based on ALB (Hsa)
- C3 (complement component 3): implicated via orthology, IEA based on C3 (Rno)
- Calca (calcitonin/calcitonin-related polypeptide, alpha): marker via orthology, IEA based on CALCA (Hsa)
- Ccl11 (C-C motif chemokine ligand 11): implicated via orthology, IEA based on Ccl11 (Rno)
- Ccl12 (C-C motif chemokine ligand 12): marker via orthology, IEA based on CCL7 (Hsa)
- Ccl17 (C-C motif chemokine ligand 17): marker via orthology, IEA based on Ccl17 (Rno)
- Ccl2 (C-C motif chemokine ligand 2): marker via orthology, IEA based on Ccl2 (Rno)
- Ccl7 (C-C motif chemokine ligand 7): marker via orthology, IEA based on CCL7 (Hsa)
- Ccr7 (C-C motif chemokine receptor 7): marker via orthology, IEA based on CCR7 (Hsa)
- Cd14 (CD14 antigen): marker via orthology, IEA based on CD14 (Hsa)
- Cd163 (CD163 antigen): marker via orthology, IEA based on CD163 (Hsa)
- Cd68 (CD68 antigen): marker via orthology, IEA based on Cd68 (Rno)
- Crp (C-reactive protein, pentraxin-related): marker via orthology, IEA based on CRP (Hsa)
- Cxcl1 (C-X-C motif chemokine ligand 1): marker via orthology, IEA based on Cxcl1 (Rno)
- Cxcl2 (C-X-C motif chemokine ligand 2): marker via orthology, IEA based on Cxcl2 (Rno)
- Cxcl3 (C-X-C motif chemokine ligand 3): marker via orthology, IEA based on Cxcl3 (Rno)
- Cxcl5 (C-X-C motif chemokine ligand 5): marker via orthology, IEA based on CXCL5 (Hsa)
- Cxcl9 (C-X-C motif chemokine ligand 9): marker via orthology, IEA based on CXCL9 (Hsa)
- Cyp1a1 (cytochrome P450, family 1, subfamily a, polypeptide 1): implicated via orthology, IEA based on CYP1A1 (Hsa)
- Cyp2e1 (cytochrome P450, family 2, subfamily e, polypeptide 1): implicated via orthology, IEA based on CYP2E1 (Hsa)
- Defb1 (defensin beta 1): marker via orthology, IEA based on DEFB1 (Hsa)
- Edn1 (endothelin 1): marker via orthology, IEA based on EDN1 (Hsa)
- F3 (coagulation factor III, tissue factor): marker via orthology, IEA based on F3 (Hsa)
- Fcgr1 (Fc receptor, IgG, high affinity I): marker via orthology, IEA based on FCGR1A (Hsa)
- Fcgr4 (Fc receptor, IgG, low affinity IV): implicated via orthology, IEA based on FCGR3A (Hsa)
- Fto (FTO alpha-ketoglutarate dependent dioxygenase): implicated via orthology, IEA based on FTO (Hsa)
- Gc (vitamin D binding protein): marker via orthology, IEA based on GC (Hsa)
- Grp (gastrin releasing peptide): marker via orthology, IEA based on GRP (Hsa)
- Hbb-b1 (hemoglobin, beta adult major chain): implicated via orthology, IEA based on HBB (Hsa)
- Hbb-b2 (hemoglobin, beta adult minor chain): implicated via orthology, IEA based on HBB (Hsa)
- Hbb-bh2 (hemoglobin beta, bh2): implicated via orthology, IEA based on HBB (Hsa)
- Hbb-bs (hemoglobin, beta adult s chain): implicated via orthology, IEA based on HBB (Hsa)
- Hbb-bt (hemoglobin, beta adult t chain): implicated via orthology, IEA based on HBB (Hsa)
- Hc (hemolytic complement): implicated via orthology, IEA based on C5 (Hsa)
- Hmox1 (heme oxygenase 1): implicated via orthology, IEA based on HMOX1 (Hsa)
- Icam1 (intercellular adhesion molecule 1): marker via orthology, IEA based on Icam1 (Rno)
- Ikbkb (inhibitor of kappaB kinase beta): implicated via orthology, IEA based on Ikbkb (Rno)
- Il10 (interleukin 10): marker via orthology, IEA based on IL10 (Hsa)
- Il13 (interleukin 13): marker via orthology, IEA based on IL13 (Hsa)
- Il13ra2 (interleukin 13 receptor, alpha 2): marker via orthology, IEA based on IL13RA2 (Hsa)
- Il18 (interleukin 18): marker via orthology, IEA based on IL18 (Hsa), Il18 (Rno)
- Il1a (interleukin 1 alpha): marker via orthology, IEA based on Il1a (Rno)
- Il1b (interleukin 1 beta): marker via orthology, IEA based on IL1B (Hsa), Il1b (Rno)
- Il1rn (interleukin 1 receptor antagonist): marker via orthology, IEA based on Il1rn (Rno) | implicated via orthology, IEA based on IL1RN (Hsa)
- Il6 (interleukin 6): marker via orthology, IEA based on IL6 (Hsa)
- Irf5 (interferon regulatory factor 5): marker via orthology, IEA based on IRF5 (Hsa)
- Itga4 (integrin alpha 4): implicated via orthology, IEA based on Itga4 (Rno)
- Itgb2 (integrin beta 2): implicated via orthology, IEA based on Itgb2 (Rno)
- Lbp (lipopolysaccharide binding protein): marker via orthology, IEA based on LBP (Hsa)
- Mbl2 (mannose-binding lectin (protein C) 2): marker via orthology, IEA based on MBL2 (Hsa)
- Mif (macrophage migration inhibitory factor (glycosylation-inhibiting factor)): implicated via orthology, IEA based on MIF (Hsa)
- Mir20a (microRNA 20a): marker via orthology, IEA based on MIR20A (Hsa)
- Mpo (myeloperoxidase): marker via orthology, IEA based on Mpo (Rno)
- Muc1 (mucin 1, transmembrane): marker via orthology, IEA based on MUC1 (Hsa)
- Muc2 (mucin 2): implicated via orthology, IEA based on Muc2 (Rno)
- Nfkbia (nuclear factor of kappa light polypeptide gene enhancer in B cells inhibitor, alpha): implicated via orthology, IEA based on NFKBIA (Hsa)
- Nos2 (nitric oxide synthase 2, inducible): marker via orthology, IEA based on Nos2 (Rno)
- Nos3 (nitric oxide synthase 3, endothelial cell): marker via orthology, IEA based on Nos3 (Rno)
- Reg3b (regenerating islet-derived 3 beta): implicated via orthology, IEA based on Reg3b (Rno)
- Serpine1 (serine (or cysteine) peptidase inhibitor, clade E, member 1): marker via orthology, IEA based on SERPINE1 (Hsa) | implicated via orthology, IEA based on SERPINE1 (Hsa)
- Sftpa1 (surfactant associated protein A1): marker via orthology, IEA based on SFTPA1 (Hsa)
- Sftpb (surfactant associated protein B): implicated via orthology, IEA based on SFTPB (Hsa)
- Sftpd (surfactant associated protein D): marker via orthology, IEA based on SFTPD (Hsa)
- Slc11a2 (solute carrier family 11 (proton-coupled divalent metal ion transporters), member 2): implicated via orthology, IEA based on Slc11a2 (Rno)
- Sod3 (superoxide dismutase 3, extracellular): implicated via orthology, IEA based on SOD3 (Hsa)
- Tgfb1 (transforming growth factor, beta 1): marker via orthology, IEA based on TGFB1 (Hsa)
- Tmem18 (transmembrane protein 18): implicated via orthology, IEA based on TMEM18 (Hsa)
- Tnc (tenascin C): marker via orthology, IEA based on TNC (Hsa)
- Tnfrsf1b (tumor necrosis factor receptor superfamily, member 1b): implicated via orthology, IEA based on TNFRSF1B (Hsa)
- Vdr (vitamin D (1,25-dihydroxyvitamin D3) receptor): implicated via orthology, IEA based on VDR (Hsa)

Further genes annotated to more specific terms (42):
- Il17f (interleukin 17F)
- Tnf (tumor necrosis factor)
- Pdpn (podoplanin)
- Cat (catalase)
- Ccl5 (C-C motif chemokine ligand 5)
- Csf3 (colony stimulating factor 3 (granulocyte))
- Cxcr2 (C-X-C motif chemokine receptor 2)
- Keap1 (kelch-like ECH-associated protein 1)
- Tlr5 (toll-like receptor 5)
- Csf2 (colony stimulating factor 2 (granulocyte-macrophage))
- Tnfrsf1a (tumor necrosis factor receptor superfamily, member 1a)
- Fn1 (fibronectin 1)
- Pecam1 (platelet/endothelial cell adhesion molecule 1)
- Vcam1 (vascular cell adhesion molecule 1)
- F2 (coagulation factor II)
- Mtor (mechanistic target of rapamycin kinase)
- Defb3 (defensin beta 3)
- Cx3cl1 (C-X3-C motif chemokine ligand 1)
- Defb8 (defensin beta 8)
- Hp (haptoglobin)
- Tlr2 (toll-like receptor 2)
- Trem1 (triggering receptor expressed on myeloid cells 1)
- Ccl4 (C-C motif chemokine ligand 4)
- Tlr9 (toll-like receptor 9)
- Il1rl1 (interleukin 1 receptor-like 1)
- H2-Ab1 (histocompatibility 2, class II antigen A, beta 1)
- Defb5 (defensin beta 5)
- Selp (selectin, platelet)
- Galc (galactosylceramidase)
- Itgb3 (integrin beta 3)
- Defb7 (defensin beta 7)
- Ctss (cathepsin S)
- Ada (adenosine deaminase)
- Defb4 (defensin beta 4)
- Scgb1a1 (secretoglobin, family 1A, member 1)
- Mmp9 (matrix metallopeptidase 9)
- Grk2 (G protein-coupled receptor kinase 2)
- Azin1 (antizyme inhibitor 1)
- Defb6 (defensin beta 6)
- Tlr6 (toll-like receptor 6)
- Sftpc (surfactant associated protein C)
- Chi3l1 (chitinase 3 like 1)

Identifier: DOID:552
Synonyms: acute pneumonia; Experimental Lung Inflammation; experimental lung inflammations; Lobar Pneumonia; Lobar Pneumonias; Lung Inflammation
Parent terms: is a lung disease; is a Inflammation; is a Respiratory Tract Infections
Child terms with annotated genes: viral pneumonia (5); pneumocystosis (8); bronchopneumonia (2); idiopathic interstitial pneumonia (10); toxic pneumonitis (12); bacterial pneumonia (43)
